Organism: Sus scrofa
Source: Gene Ontology annotations
Aspect: cellular component
Evidence codes: IBA biological aspect of ancestor; IEA electronic annotation

Genes annotated directly (2):
- PRSS12 (serine protease 12): is active in, IBA; IEA | located in, IEA
- TAMALIN (trafficking regulator and scaffold protein tamalin): is active in, IBA; IEA | located in, IEA

Genes annotated directly: is active in, IEA (240):
ABHD6, ABLIM3, ACTB, ACTC1, ADAM10, ADCY1, ADORA2B, AGAP2, AKAP9, ANP32E, AP2A1, AP2B1, APOE, ARC, ARF4, ARHGAP39, ARHGAP44, ARHGEF15, ARPC1A, ARPC2, ARRB2, ATAD1, ATG5, BCAN, BRINP1,
BTBD9, C1QA, C1QL2, C1QL3, CACNA1A, CACNG2, CACNG4, CACNG5, CACNG7, CADM1, CAMKV, CAP1, CARMIL3, CASP3, CBLN2, CBLN4, CDC42, CDH10, CDH11, CDH6, CDKL5, CLCN3, CLSTN2, CNNM2, CNR1,
CNRIP1, CNTN1, CNTNAP1, CORO1A, CPLX1, CPLX2, CPT1C, CRHR1, CRTAC1, CSPG5, CTNNB1, CUL3, DACT1, DAPK1, DCX, DGKB, DGKQ, DISC1, DLG2, DLG5, DOCK10, DPYSL5, DRD4, DROSHA, DVL1,
DVL3, EFR3A, EGLN1, EPHA4, EPHA7, EPHB1, EPHB2, ERBB4, FAAH, FBXO45, FGF22, FILIP1, FLOT2, FLRT2, FLRT3, FUS, FXR1, FZD3, GABRR1, GIPC1, GPC4, GRID1, GRID2, GRID2IP, GRIK2,
GRIK3, GRIN2A, GRIN2C, GRIN3A, GRIP2, GRM1, GRM2, GRM3, HCN1, HIP1, HOMER2, HSPA8, ICAM5, IL1RAP, IL1RAPL1, IL1RAPL2, ITGA3, ITGB1, ITGB3, KCND2, KIF3B, LAMA5, LGI1, LIMK1, LIN7C,
LPAR2, LRFN4, LRRK2, LRRTM3, MAP1B, MAPK3, MARK1, ME3, MIB1, MPP2, MYO6, NAE1, NAPA, NAPB, NBEA, NCDN, NEDD4, NEDD8, NEURL1, NLGN1, NOTCH1, NPTX1, NPTX2, NPTXR, NRP1,
NRXN3, NTNG2, NUMB, NXPH1, OGT, PAFAH1B1, PAK2, PCDH17, PDE10A, PDXP, PGRMC2, PHF24, PI4K2A, PIAS1, PIAS3, PIK3C3, PLAT, PLEKHA5, PLPPR4, PLXNA1, PLXND1, PPFIA4, PPM1H, PPP3CB, PRICKLE1,
PRKAR1A, PRKAR1B, PRKAR2B, PRRT2, PSEN1, PTK2B, PURA, RAB11A, RAB17, RAB4A, RABEP1, RAC3, RAP1A, RASGRF2, RELA, RGS14, RGS7BP, RGS9, RHOA, ROBO2, RPL22, RPS6KB1, RTN4, RTN4R, S1PR2,
SEMA3F, SEMA4B, SEMA4C, SHANK1, SHISA9, SLC17A5, SLC17A8, SLC1A6, SLC9A6, SNX6, SORCS3, SPTB, SPTBN2, SRCIN1, STX4, SUMO3, SV2A, SYN3, SYNGAP1, SYT1, TAFA4, TMEM108, TNR, TPD52, TRIO,
TSPOAP1, UBE2M, UBE3B, VANGL2, VHL, VPS18, VPS26B, VWF, WASF3, WNT3A, WNT5A, WNT7A, YWHAH, YWHAZ, ZDHHC5

Genes annotated directly: is active in, IBA; IEA (21):
ACTBL2, ADGRA1, BCR, BSN, C1QC, CALY, CASKIN1, CNKSR2, CTTNBP2, DGKI, DLGAP3, DLGAP4, LRRC4C, NRP2, NSG1, PTPRO, SLITRK1, SLITRK2, SLITRK4, SRGAP2, TRAF6

Genes annotated directly: is active in, IBA (31):
- ARHGAP32 (Rho GTPase activating protein 32)
- ARHGAP33 (Rho GTPase activating protein 33)
- CTTN (cortactin)
- DBNL (drebrin like)
- DGKZ (diacylglycerol kinase zeta)
- DLGAP1 (DLG associated protein 1)
- DRD2 (dopamine receptor D2)
- EFNB1 (ephrin B1)
- EFNB2 (ephrin B2)
- GRIPAP1 (GRIP1 associated protein 1)
- INPP4A (inositol polyphosphate-4-phosphatase type I A)
- LINGO2 (leucine rich repeat and Ig domain containing 2)
- LRFN1 (leucine rich repeat and fibronectin type III domain containing 1)
- LRFN5 (leucine rich repeat and fibronectin type III domain containing 5)
- LRRC4 (leucine rich repeat containing 4)
- LRRC4B (leucine rich repeat containing 4B)
- NSG2 (neuronal vesicle trafficking associated 2)
- PCDH7 (protocadherin 7)
- PCDH9 (protocadherin 9)
- PRRT1 (proline rich transmembrane protein 1)
- RIMBP2 (RIMS binding protein 2)
- RSL1D1 (ribosomal L1 domain containing 1)
- SEMA3A (semaphorin 3A)
- SH3GL1 (SH3 domain containing GRB2 like 1, endophilin A2)
- SH3GL3 (SH3 domain containing GRB2 like 3, endophilin A3)
- SIPA1L2 (signal induced proliferation associated 1 like 2)
- TANC1 (tetratricopeptide repeat, ankyrin repeat and coiled-coil containing 1)
- TENM1 (teneurin transmembrane protein 1)
- TENM2 (teneurin transmembrane protein 2)
- TENM3 (teneurin transmembrane protein 3)
- TENM4 (teneurin transmembrane protein 4)

Genes annotated directly: located in, IEA (5):
- PIN1 (peptidylprolyl cis/trans isomerase, NIMA-interacting 1)
- GRIA4 (glutamate ionotropic receptor AMPA type subunit 4)
- NRG3 (neuregulin 3)
- ABTB3 (ankyrin repeat and BTB domain containing 3)
- SYN2 (synapsin II)

Genes annotated directly: is active in, IEA | located in, IEA (7):
- EPS8 (EGFR pathway substrate 8, signaling adaptor)
- NETO1 (neuropilin and tolloid like 1)
- NETO2 (neuropilin and tolloid like 2)
- GSG1L (GSG1 like)
- PTPRD (protein tyrosine phosphatase receptor type D)
- ATP2B3 (ATPase plasma membrane Ca2+ transporting 3)
- ATP2B2 (ATPase plasma membrane Ca2+ transporting 2)

Further genes annotated to more specific terms (6):
ADGRB3, TMEM240, MGLL, PLXNC1, PLXNA4, C1QL1

GO term: glutamatergic synapse
A synapse that uses glutamate as a neurotransmitter.
Identifier: GO:0098978
Parent terms: is a synapse
Child terms with annotated genes: asymmetric, glutamatergic, excitatory synapse (10)
